Organism: Homo sapiens
Source: Enrichr library DisGeNET
Set type: genes associated with a disease
Resource: https://www.disgenet.org

Genes (60):
MCHR1, IMPA2, P2RX7, DRD3, HTR7, XBP1, KCNN3, DRD2, DCLK1, HLA-C, GSK3B, DAOA, SLC6A3, BDNF, KCNQ2, TCF4, NPL, WFS1, DAOA-AS1, HIP1R, MAGI1, CHRFAM7A, GRM3, DDC, ERDA1,
SLC6A4, IGF1, NR3C1, ERBB4, GAD1, DTNBP1, PFKL, HTR2A, DAO, CUX2, PHETA1, DRD5, CLOCK, DGKH, SLC25A4, BRD1, TPH2, PIP4K2A, PRKCZ, GPR78, CRH, ABCG1, S100B, ANK3, PBRM1,
COMT, PRPF6, MCHR2, BPI, DRD4, TH, SSTR5, MAOA, NCAM1, ZNF804A

Gene list: MAJOR AFFECTIVE DISORDER 7
